ESS1
Homo sapiens, Harmonizome dataset CCLE Cell Line Gene Expression Profiles

disease: sarcoma-stromal (Cell Line Ontology, CLO_0002954)

Set type: cell line
Association: gene-cell line associations by differential expression of gene across cell lines
Measurement: gene expression by microarray

High expression (95):
IL22RA2, NEDD4L, CXCL1, PTTG1, AIF1L, LRRC55, SUSD2, FLOT1, STAG1, PLAUR, MMP21, CH25H, KISS1, SAMHD1, GGT5, PTTG3P, APLNR, ST6GALNAC5, LOC100507477, CMKLR1, ATP1A2, COLEC10, MAGEB3, CPA5, CHI3L1,
IL1R2, TOGARAM2, SIRPB1, LIF, LRIG1, SP8, TSEN34, MALT1, OR2B6, DENND2A, PLSCR2, CSF3, PRR5L, DRAXIN, ACOT9, CSF2, HLA-F, SPACA6, CXCL6, IL1B, TSPAN18, DDX60L, LAMP3, CAPSL, RAB42,
IFIT2, DIAPH3, NXPH2, PLOD2, NEBL, CPA2, ABCA4, LY6G5C, PADI3, NT5E, G0S2, ECSCR, VIPR1, OAS3, MYOZ1, DRC10, PTGDS, SIRPD, OSCAR, FAM66C, CYP1B1-AS1, NPHP3, H2BC17, TNFRSF11B, MGARP,
EIF5A2, FPR3, EFNA1, SH3TC2, LRRC37A5P, USP9X, IFI27, ADGRL4, LINC02915, VSTM2L, XAF1, MITD1, MCF2L2, IFIT3, ARMC8, CDC5L, CETP, CXCL8, MIR9-2HG, CXCL10

Low expression (144):
TMEM101, CDK12, IMMT, ACOT8, OSTM1-AS1, TFAP2D, TRIM54, WIF1, LINC00470, CREB3L3, COL24A1, MAPK8IP1, CRHR2, MEIS2, LOC100505609, KLRF1, IL17F, FCAMR, ACAP3, GRAP2, IL17B, CLEC10A, INTS3, ITPKA, MPC1,
GABRQ, AMN1, LHX5, PABPC4, H2BC12, TXNIP, KLK13, CCDC85B, RPH3AL, TRPC4, DCLK3, RSPH6A, FBXO41, LYPLAL1, ASCL2, ALOX12B, IL12RB2, DCXR, GUSBP11, CCIN, OLFM3, LARGE1, TMEM232, SNTG2, FAM171A2,
GIMAP8, FOXD3, ADAMTS13, VCAM1, MRI1, C1QTNF7, IGF1R, IDUA, CDHR3, LOC100294362, SIK1, PCDHB6, MANBA, SYCE1, EIF4ENIF1, CDH12, LINC00102, C16orf54, CACNA1B, RDH10, TACR1, TRAV36DV7, MAZ, SCGN, UBL4A,
PDE1A, FAM131B, SNCB, TMCO2, CFAP97D1, DPH5, LOC100507201, MALAT1, LRTM2, STGC3, SPESP1, ACD, LIX1, PCYT2, OIT3, CPS1-IT1, AKAIN1, IL2, ZNF414, PTPRC, DANCR, VSIG2, RXFP2, H3C11, PRMT2IP,
RASSF10, KLB, RAB3A, PYCR1, MPO, CLEC14A, SLC39A11, MYH7, GSR, LOC100507065, CDHR5, USP26, LINC01588, GBP6, PHYHIP, FGA, SLC6A1, DEUP1, C2orf15, TRAV17, MRO, TEX13B, CABP1, DCAF4L2, ERMARD,
PRSS55, TRAV13-2, CMTM2, LRRN1, PCDHB7, GALR1, TENT5C, DMRT2, GUCA1A, PRAM1, FCER1A, CARMIL3, MARCHF11, NEB, SOX30, VPS28, STXBP5L, FIGNL1, AVPR1A
